# FLOXACILLIN

Organism: Homo sapiens
Source: Harmonizome dataset DGIdb Drug Targets 2026
Set type: drug
Association: protein-drug associations by data aggregation and curation
Measurement: association by data aggregation

Genes (9):
ST6GAL1, HLA-DRA, HLA-C, HLA-DQB1, HLA-DQA1, HLA-B, HLA-A, HLA-DRB1, NR1I2

Link: https://dgidb.org/results?searchType=drug&searchTerms=FLOXACILLIN
